Organism: Bos taurus
Source: Gene Ontology annotations
Aspect: cellular component
Evidence codes: IBA biological aspect of ancestor; IEA electronic annotation; ISS sequence or structural similarity

Genes annotated directly (7):
- ATG12 (autophagy related 12): is active in, IBA | located in, IEA
- ATG16L1 (autophagy related 16 like 1): is active in, IBA
- ATG5 (autophagy related 5): is active in, IBA | located in, ISS; IEA
- ATG9A (autophagy related 9A): located in, IEA; ISS
- RAB1B (RAB1B, member RAS oncogene family): located in, ISS; IEA
- RB1CC1 (RB1 inducible coiled-coil 1): is active in, IBA | located in, IEA
- ULK3 (unc-51 like kinase 3): is active in, IBA

Genes annotated directly: located in, IEA (8):
WIPI2 ULK2 ATG2A ATG9B ULK1 STBD1 ATG2B ATG14

GO term: phagophore assembly site membrane
A cellular membrane associated with the phagophore assembly site.
Identifier: GO:0034045
Synonyms: PAS membrane
Parent terms: is a membrane; part of phagophore assembly site
Child terms with annotated genes: extrinsic component of phagophore assembly site membrane (1)
